microRNA set: ureteric bud development (GO:0001657)
Species: Mus musculus
Database: miEAA, GO Annotations indirect mature

microRNAs (154):
mmu-let-7b-5p, mmu-let-7d-5p, mmu-miR-106b-5p, mmu-miR-10a-5p, mmu-miR-10b-5p, mmu-miR-1187, mmu-miR-1192, mmu-miR-1199-5p, mmu-miR-122-5p, mmu-miR-124-3p, mmu-miR-128-3p, mmu-miR-129-5p, mmu-miR-130b-3p, mmu-miR-133a-3p, mmu-miR-135a-5p, mmu-miR-136-5p, mmu-miR-140-3p, mmu-miR-140-5p, mmu-miR-143-3p, mmu-miR-149-5p, mmu-miR-155-5p, mmu-miR-15a-5p, mmu-miR-16-5p, mmu-miR-17-5p, mmu-miR-181a-5p,
mmu-miR-181b-5p, mmu-miR-185-5p, mmu-miR-188-3p, mmu-miR-1894-5p, mmu-miR-18a-5p, mmu-miR-18b-5p, mmu-miR-1904, mmu-miR-195a-5p, mmu-miR-1962, mmu-miR-199a-3p, mmu-miR-19b-3p, mmu-miR-1a-3p, mmu-miR-200c-3p, mmu-miR-203-5p, mmu-miR-204-5p, mmu-miR-206-3p, mmu-miR-20a-5p, mmu-miR-210-3p, mmu-miR-218-5p, mmu-miR-2183, mmu-miR-21a-5p, mmu-miR-223-3p, mmu-miR-23a-3p, mmu-miR-23b-3p, mmu-miR-23b-5p,
mmu-miR-24-2-5p, mmu-miR-24-3p, mmu-miR-26a-5p, mmu-miR-27a-3p, mmu-miR-27b-3p, mmu-miR-297a-5p, mmu-miR-297b-3p, mmu-miR-298-5p, mmu-miR-29b-2-5p, mmu-miR-29c-3p, mmu-miR-301b-3p, mmu-miR-3057-3p, mmu-miR-3065-5p, mmu-miR-3076-5p, mmu-miR-3079-5p, mmu-miR-3082-5p, mmu-miR-3098-3p, mmu-miR-30a-5p, mmu-miR-30c-5p, mmu-miR-30d-5p, mmu-miR-30e-5p, mmu-miR-3102-5p, mmu-miR-3105-3p, mmu-miR-323-5p, mmu-miR-324-3p,
mmu-miR-329-3p, mmu-miR-335-3p, mmu-miR-338-3p, mmu-miR-339-5p, mmu-miR-340-5p, mmu-miR-344d-3p, mmu-miR-344e-3p, mmu-miR-344g-3p, mmu-miR-3470a, mmu-miR-34a-5p, mmu-miR-34b-5p, mmu-miR-34c-5p, mmu-miR-362-3p, mmu-miR-369-3p, mmu-miR-374b-5p, mmu-miR-381-3p, mmu-miR-410-3p, mmu-miR-429-3p, mmu-miR-431-5p, mmu-miR-434-3p, mmu-miR-449a-5p, mmu-miR-450b-5p, mmu-miR-452-5p, mmu-miR-465a-5p, mmu-miR-465b-5p,
mmu-miR-465c-5p, mmu-miR-466a-3p, mmu-miR-466a-5p, mmu-miR-466b-3p, mmu-miR-466c-3p, mmu-miR-466d-3p, mmu-miR-466d-5p, mmu-miR-466e-3p, mmu-miR-466e-5p, mmu-miR-466f-3p, mmu-miR-466h-5p, mmu-miR-466i-3p, mmu-miR-466i-5p, mmu-miR-466j, mmu-miR-466k, mmu-miR-466l-5p, mmu-miR-466m-5p, mmu-miR-466n-3p, mmu-miR-466n-5p, mmu-miR-466p-3p, mmu-miR-466p-5p, mmu-miR-466q, mmu-miR-467f, mmu-miR-467g, mmu-miR-485-5p,
mmu-miR-493-3p, mmu-miR-494-3p, mmu-miR-495-3p, mmu-miR-497a-5p, mmu-miR-497b, mmu-miR-503-5p, mmu-miR-5101, mmu-miR-539-3p, mmu-miR-568, mmu-miR-653-5p, mmu-miR-665-3p, mmu-miR-669b-5p, mmu-miR-669c-3p, mmu-miR-669e-5p, mmu-miR-669f-3p, mmu-miR-669m-3p, mmu-miR-669m-5p, mmu-miR-680, mmu-miR-690, mmu-miR-703, mmu-miR-706, mmu-miR-709, mmu-miR-758-3p, mmu-miR-760-3p, mmu-miR-7b-5p,
mmu-miR-875-3p, mmu-miR-877-3p, mmu-miR-879-5p, mmu-miR-9-5p
